Gene set: diamond-blackfan anemia
Species: Homo sapiens
Database: Harmonizome dataset DISEASES Text-mining Gene-Disease Association Evidence Scores
Description: A congenital hypoplastic anemia that is characterized by anemia (low red blood cell counts) with decreased erythroid progenitors in the bone marrow and has_material_basis insufficient levels of red blood cells due to bone marrow dysfunction. (Human Disease Ontology, DOID_1339)
Set type: disease
Association: gene-disease associations from automated text-mining of biomedical literature
Measurement: association by text-mining

Genes (108):
RPS19, RPL11, RPS17, RPS24, RPL35A, RPL5, RPS26, RPS14, RPS10, RPL26L1, RPL26, RPS16, RPS26P6, RPL7P32, RPS29, FLVCR1, RPL35, RPL36, RPS28, RPL7, RPS25, RPS15, IL3, SBDS, RPL15,
RPLP2, RPL36AL, RIOK2, RPL14, RPS2, RPL38, RPS7, RPS21, RPL37, UNC45A, RPL27, RPL23A, RPL10A, RPL9, RPL31, RPL21, RPS6, RPL39, RPS15A, RPLP1, TSR2, RPL6, RPS23, RPL30, RPL8,
NOM1, CSDE1, RPL27A, RPL12, TP53, RPS4X, RPS20, RPL4, RPS19BP1, RPS18P12, RPS18, MID1, RPL7A, RPL29, RPL19, NUDT9, RPS4Y1, RPL32, SLC25A37, KITLG, RPL34, TSR1, PRMT3, RPL3, RPS3,
CD34, KCNN4, BCAT1, UBA52, ZSCAN1, RPS27A, PEX2, MZF1, RPLP0, UBB, GATA1, TAL1, KLF1, PTF1A, ADA, TCF12, MYO5A, HRK, PIGA, ASL, HLA-C, HBG2, GZMM, EPO, MPL,
ATP1A2, ASPA, CSF2, NUCLEOLIN, GNE, BAG1, ID2, FLI1
